Culler-Jones syndrome
Homo sapiens, Rat Genome Database disease ontology annotations

A syndrome that is characterized by hypopituitarism (mainly growth hormone deficiency), and/or postaxial polydactyly and has material basis in autosomal dominant heterozygous mutation in the GLI2 gene on chromosome 2q14. Midline facial defects and developmental delay can also be seen. The condition shows incomplete penetrance and high variable expressivity.

Identifier: DOID:0080328
Synonyms: CJS; Pallister-Hall syndrome 2; PHS2; POSTAXIAL POLYDACTYLY-ANTERIOR PITUITARY ANOMALIES-FACIAL DYSMORPHISM SYNDROME
Parent terms: is a autosomal dominant disease; is a polydactyly; is a Pallister-Hall syndrome; is a hypopituitarism
Evidence codes: IAGP association of genotype and phenotype

Genes annotated directly (1):
- GLI2 (GLI family zinc finger 2): IAGP from ClinVar; IAGP from OMIM; IAGP from ClinVar PMID:14581620; 4 more
